Gene set: Abnormal QT Variability (MP:0004156)
Species: Mus musculus
Database: Enrichr library KOMP2 Mouse Phenotypes 2022
Set type: genes associated with a phenotype
Resource: https://www.mousephenotype.org/

Genes (9):
- Aff2 (AF4/FMR2 family, member 2)
- Cecr2 (CECR2, histone acetyl-lysine reader)
- Gatm (glycine amidinotransferase (L-arginine:glycine amidinotransferase))
- Phactr4 (phosphatase and actin regulator 4)
- Pla2g10 (phospholipase A2, group X)
- Rnf208 (ring finger protein 208)
- Scarb2 (scavenger receptor class B, member 2)
- Slc13a5 (solute carrier family 13 (sodium-dependent citrate transporter), member 5)
- Ucp1 (uncoupling protein 1 (mitochondrial, proton carrier))
